GO term: pantothenate catabolic process
Species: Escherichia coli K-12
Database: Gene Ontology annotations
Description: The chemical reactions and pathways resulting in the breakdown of pantothenate, the anion of pantothenic acid. It is a B complex vitamin that is a constituent of coenzyme A and is distributed ubiquitously in foods.
Identifier: GO:0015941
Synonyms: pantothenate breakdown; pantothenate catabolism; pantothenate degradation; vitamin B5 catabolic process; vitamin B5 catabolism
Parent terms: is a pantothenate metabolic process; is a modified amino acid catabolic process; is a water-soluble vitamin catabolic process; is a monocarboxylic acid catabolic process
Aspect: biological process
Evidence codes: IEA electronic annotation

Genes annotated directly (1):
- dfp (fused 4'-phosphopantothenoylcysteine decarboxylase and phosphopantothenoylcysteine synthetase): involved in, IEA
